# neural tube development

Organism: Canis lupus familiaris
Source: Gene Ontology annotations
Aspect: biological process
Evidence codes: IEA electronic annotation

The process whose specific outcome is the progression of the neural tube over time, from its formation to the mature structure. The mature structure of the neural tube exists when the tube has been segmented into the forebrain, midbrain, hindbrain and spinal cord regions. In addition neural crest has budded away from the epithelium.

Genes annotated directly: involved in, IEA (8):
- DACT1 (dishevelled binding antagonist of beta catenin 1)
- DVL1 (dishevelled segment polarity protein 1)
- GRHL2 (grainyhead like transcription factor 2)
- MARCKS (myristoylated alanine rich protein kinase C substrate)
- PKD2 (polycystin 2, transient receptor potential cation channel)
- SEMA3C (semaphorin 3C)
- TGFB1 (transforming growth factor beta 1)
- TRIM71 (tripartite motif containing 71)

Further genes annotated to more specific terms (20):
- A0A8I3RV69
- ARL13B (ADP ribosylation factor like GTPase 13B)
- ATP6AP2 (ATPase H+ transporting accessory protein 2)
- BCL10 (BCL10 immune signaling adaptor)
- BMP7 (bone morphogenetic protein 7)
- CELSR1 (cadherin EGF LAG seven-pass G-type receptor 1)
- COBL (cordon-bleu WH2 repeat protein)
- DSP (desmoplakin)
- FOXB1 (forkhead box B1)
- GRHL3 (grainyhead like transcription factor 3)
- LOC609612 (folate receptor alpha)
- LUZP1 (leucine zipper protein 1)
- MTHFD1L (methylenetetrahydrofolate dehydrogenase (NADP+ dependent) 1 like)
- PHACTR4 (phosphatase and actin regulator 4)
- PRICKLE1 (prickle planar cell polarity protein 1)
- RALA (RAS like proto-oncogene A)
- SEMA4C (semaphorin 4C)
- TGFB2 (transforming growth factor beta 2)
- TMEM107 (transmembrane protein 107)
- VASP (vasodilator stimulated phosphoprotein)

Identifier: GO:0021915
Parent terms: is a tube development; is a epithelium development; part of nervous system development; part of chordate embryonic development
Child terms with annotated genes: neural tube formation (15); neural tube patterning (4); floor plate development (2)
